regulation of muscle contraction (GO:0006937)
Caenorhabditis elegans, WormEnrichr library GO Biological Process AutoRIF

Set type: genes linked to the term through PubMed papers that mention both

Genes (89):
sup-35, sdhb-1, ric-3, aex-5, egl-2, lev-11, unc-22, itr-1, mep-1, unc-25, aex-2, fem-2, lev-1, unc-87, gtl-1, tax-6, gon-2, pha-1, kin-10, rhgf-2, unc-103, cyk-4, lim-9, lim-6, scpl-1,
lsy-2, mup-2, rga-2, sax-7, igdb-2, kqt-3, ari-1.1, cpna-1, prdx-3, lin-39, flp-21, dbn-1, sup-37, lev-8, cyk-1, pat-3, mlc-4, rho-1, acr-16, atn-1, slo-1, lem-2, unc-68, sod-1, pat-9,
pbo-4, dbl-1, egl-17, pbo-1, ubc-18, egl-8, unc-38, pat-2, pat-6, trxr-2, unc-63, zag-1, ser-7, mel-11, anc-1, max-2, aex-4, unc-115, cha-1, let-502, nmy-2, lin-35, myo-3, unc-49, egl-19,
unc-96, ceh-28, dig-1, flp-5, unc-29, cat-4, dgn-1, F46C5.9, acr-8, emr-1, pat-10, flp-2, pak-1, tln-1
